# Etiracetam

Organism: Homo sapiens
Source: DSigDB
Evidence: text mining of abstracts

Genes named with it (10):
- CA3 (carbonic anhydrase 3): PMID 20032967, 22578498, 21968023, 21669259, 24259680, 23107646
- TNF (tumor necrosis factor): PMID 23957613, 22003940, 21044851, 24169439, 20105316, 24757498
- MTR (5-methyltetrahydrofolate-homocysteine methyltransferase): PMID 23961294, 21720975, 22337561, 22691576, 25000215, 24409198
- CYP2B6 (cytochrome P450 family 2 subfamily B member 6): PMID 24109474, 19731334, 21463285, 21504427, 20021326
- CYREN (cell cycle regulator of NHEJ): PMID 20034814, 23507045, 22983242, 21512888, 22414800, 24751455
- CYGB (cytoglobin): PMID 24109474, 22378696, 19731334, 21395360, 21936590, 21098752
- SLC25A20 (solute carrier family 25 member 20): PMID 22292611, 21336651, 21669259, 23749483, 20804820, 23937191
- BDNF-AS (BDNF antisense RNA): PMID 23874269, 23874269, 21669259, 22766234, 20105316, 24671870
- CDT1 (chromatin licensing and DNA replication factor 1): PMID 22234826, 21277169, 21277169, 20080116, 20080116, 23588114
- SV2A (synaptic vesicle glycoprotein 2A): PMID 22551666, 21795655, 24446373, 20887370, 22337561, 21183370
